Organism: Homo sapiens
Source: Rat Genome Database disease ontology annotations
Evidence codes: IAGP association of genotype and phenotype

Genes annotated directly (1):
- ACOX2 (acyl-CoA oxidase 2): IAGP from ClinVar; IAGP from OMIM; IAGP from ClinVar PMID:16199547; 3 more

Disease: congenital bile acid synthesis defect 6
A congenital bile acid synthesis defect characterized by increased liver enzymes, decreased cholesterol, and increased serum and urine levels of bile acid intermediates that has material basis in homozygous mutation in the ACOX2 gene on chromosome 3p14.
Identifier: DOID:0111067
Synonyms: CBAS6
Parent terms: is a congenital bile acid synthesis defect
